SAMSN1 (Homo sapiens): relations recorded in MSigDB transcription factor motif sets

SAMSN1 has its expression controlled by CDC5L; CEBPA; ELF1; GABPA; GABPB2; RELA; SPI1.